Organism: Homo sapiens
Source: Harmonizome dataset DGIdb Drug Targets 2026
Set type: drug
Association: protein-drug associations by data aggregation and curation
Measurement: association by data aggregation

Genes (57):
ROS1, NTRK3, CAMK1D, EML4, NTRK2, NTRK1, ALK, HIPK2, FER, TBK1, DAPK3, TNK2, PKN2, PRKCQ, GRK5, PRKCG, MAP4K2, LTK, STK3, FRK, MST1R, SLK, PRKAA1, TAOK1, CLK2,
PLK4, MAP4K5, PTK2, RPS6KA3, FYN, MAP4K4, CDK7, BLK, LRRK2, LYN, AXL, CLK4, SYK, IGF1R, SRC, LCK, AURKA, AURKB, CSF1R, BTK, ABL1, RET, FLT4, JAK3, FLT1,
FGFR3, MET, KIT, FGFR1, JAK2, KDR, FLT3

Gene set: ENTRECTINIB
Link: https://dgidb.org/results?searchType=drug&searchTerms=ENTRECTINIB
